protein K29-linked deubiquitination
Homo sapiens, Gene Ontology annotations

A protein deubiquitination process in which a K29-linked ubiquitin chain, i.e. a polymer of ubiquitin formed by linkages between lysine residues at position 29 of the ubiquitin monomers, is removed from a protein.

Identifier: GO:0035523
Synonyms: protein K29-linked deubiquitinylation; protein K29-linked deubiquitylation
Parent terms: is a protein deubiquitination
Aspect: biological process
Evidence codes: IDA direct assay

Genes annotated directly (4):
- OTUD6A (OTU deubiquitinase 6A): involved in, IDA PMID:23827681
- USP13 (ubiquitin specific peptidase 13): acts upstream of or within, IDA PMID:26280536
- YOD1 (YOD1 deubiquitinase): involved in, IDA PMID:23827681
- ZRANB1 (zinc finger RANBP2-type containing 1): involved in, IDA PMID:23827681; IDA PMID:25752573; IDA PMID:25752577
